Retinal Ganglion cell - Eye
Homo sapiens, Enrichr library HuBMAP ASCTplusB augmented 2022

Set type: marker genes of a cell type
Resource: https://hubmapconsortium.github.io/ccf-asct-reporter/

Genes (104):
ASNSD1, GNPAT, DCAF12, DCLRE1B, SMC2, FARSB, RUVBL1, WDR77, JPT2, KPNA2, RHNO1, RCC1, FYTTD1, CFAP20, FAM53C, NUDT15, ABCE1, PRPF4, KNSTRN, KARS1, NEDD1, CPSF3, MYH10, MTHFD1, COPS3,
RIC8A, SMYD5, ANAPC7, XRN2, RPL23AP33, MCM3, AHCY, SMARCAL1, PSMC1P13, SLC35B4, RFT1, RCC2, WDCP, ALDH7A1, PSMA4, SEC11A, CSTF3, THY1, GYG1, ILF2, DDOST, SSR2, UBE2N, PRDX6, RMP64,
EXD2, TIMM23, PARP1, ERGIC3, SKA2, DNM1L, NRM, FTSJ3, BCLAF1, OPN4, NUP62, TUBA1A, VPS72, XRCC1, PAPSS1, HMGN2, DDX50, BZW2, BUB3, FAF2, FAM32A, PPIL1, TUBB, PRKRA, MAGED2,
SRSF1, CCT6A, EIF4E2, RUVBL2, ESYT1, NUP93, PGBD1, RAI14, SPDL1, GPN1, METAP1, EDC3, CDK2, ATXN10, NOLC1, NUDT21, PRMT5, STIP1, SMARCA1, CDK4, FEN1, SF3A3, AP3M1, LTA4H, RBPMS,
DDX47, GTF3C4, MLH1, TPGS2
